# VKORC1

Organism: Homo sapiens
Source: miEAA, miRTarBase mature

microRNAs (13):
- hsa-miR-1199-5p
- hsa-miR-124-3p
- hsa-miR-133a-3p
- hsa-miR-16-5p
- hsa-miR-3155a
- hsa-miR-3155b
- hsa-miR-320a-3p
- hsa-miR-326
- hsa-miR-449b-3p
- hsa-miR-4738-3p
- hsa-miR-484
- hsa-miR-6751-3p
- hsa-miR-6807-5p
